GO term: choline transport
Species: Gallus gallus
Database: Gene Ontology annotations
Description: The directed movement of choline into, out of or within a cell, or between cells, by means of some agent such as a transporter or pore. Choline (2-hydroxyethyltrimethylammonium) is an amino alcohol that occurs widely in living organisms as a constituent of certain types of phospholipids and in the neurotransmitter acetylcholine.
Identifier: GO:0015871
Parent terms: is a nitrogen compound transport
Aspect: biological process
Evidence codes: IBA biological aspect of ancestor; IEA electronic annotation

Genes annotated directly (3):
- LOC428094 (high affinity choline transporter 1-like): involved in, IBA
- SLC44A1 (solute carrier family 44 (choline transporter), member 1): involved in, IBA; IEA
- SLC5A7 (solute carrier family 5 member 7): involved in, IBA; IEA

Genes annotated directly: involved in, IEA (8):
FLVCR2 SLC22A3 SLC25A48 SLC35F2 SLC35F3 SLC35F5 SLC44A5 TATDN3
